WAY 100135
Homo sapiens, Probes & Drugs

Targets (6):
- ADRA1A (adrenoceptor alpha 1A): biochemical pActivity 5.83
- ADRA1B (adrenoceptor alpha 1B): biochemical pActivity 5.83
- ADRA1D (adrenoceptor alpha 1D): biochemical pActivity 5.83
- HTR1A (5-hydroxytryptamine receptor 1A): antagonist; biochemical pActivity 8.0
- HTR2A (5-hydroxytryptamine receptor 2A): biochemical pActivity 5.46
- HTR3A (5-hydroxytryptamine receptor 3A): biochemical pActivity 6.0
